Organism: Mus musculus
Source: miEAA, GO Annotations indirect mature

microRNAs (1):
- mmu-miR-375-3p

microRNA set: interleukin-12 receptor binding (GO:0005143)
